ATP8B2 (Homo sapiens): relations recorded in MSigDB transcription factor motif sets

ATP8B2 has its expression controlled by CREB1; EGR3; ETS2; NKX2-1; PAX4; RORA; SP1; TCF3.